microRNA set: ubiquitin activating enzyme activity
Species: Homo sapiens
Database: miEAA, miRPathDB GO Molecular function mature

microRNAs (2):
hsa-miR-210-3p hsa-miR-4687-5p
